Organism: Homo sapiens
Source: TISSUES (Jensen lab), knowledge channel; confidence from 1 to 5 (part 1 of 2)
Aspect: BrendaTissueOBO

Genes annotated directly: confidence 4, UniProtKB-RC (5055):
A1BG, A2M, A2ML1, A4GALT, A8MZD0_HUMAN, AAAS, AADACL2, AADACL3, AAGAB, AAMDC, AAMP, AARS1, AASDHPPT, ABCA12, ABCB7, ABCB8, ABCB9, ABCE1, ABCF2, ABCF3, ABCG2, ABHD10, ABHD13, ABHD14B, ABHD17A,
ABHD17B, ABHD17C, ABHD2, ABHD4, ABI1, ABI2, ABI3, ABI3BP, ABITRAM, ABL2, ABLIM1, ABR, ABRAXAS1, ABRAXAS2, ABTB2, ACAA1, ACAD11, ACAD8, ACAD9, ACADVL, ACAP2, ACBD3, ACBD4, ACD, ACE,
ACER2, ACER3, ACIN1, ACKR2, ACKR3, ACLY, ACO1, ACO2, ACOT13, ACOT2, ACOT4, ACOT7, ACOT9, ACOX1, ACOX3, ACOXL, ACP1, ACP2, ACP3, ACP5, ACP6, ACSL3, ACSL4, ACSS1, ACTA2,
ACTB, ACTG1, ACTG2, ACTL6A, ACTN1, ACTN4, ACTR10, ACTR1B, ACTR5, ACTR6, ACVR1, ACVR1B, ACVRL1, ACYP1, ACYP2, ADA, ADAM10, ADAM11, ADAM12, ADAM15, ADAM33, ADAM9, ADAMTS18, ADAMTS6, ADAMTS7,
ADAMTSL4, ADAMTSL5, ADAR, ADAT1, ADCK1, ADCK5, ADCY4, ADCYAP1R1, ADD2, ADD3, ADGRE1, ADGRE5, ADGRF5, ADGRG1, ADGRG6, ADHFE1, ADI1, ADIPOR2, ADNP, ADNP2, ADPRHL1, ADPRM, ADRA1D, ADRB1, ADRB3,
ADSS1, AEBP2, AFAP1L1, AFAP1L2, AFF1, AFF2, AFF4, AFG2B, AGA, AGAP1, AGBL5, AGFG1, AGFG2, AGGF1, AGK, AGMAT, AGO1, AGPAT5, AGTPBP1, AGTR1, AGTR2, AHCY, AHCYL1, AHCYL2, AHDC1,
AHNAK, AHNAK2, AHR, AHSA1, AIF1L, AIMP2, AJUBA, AK2, AK3, AKAP11, AKAP12, AKAP17A, AKAP19, AKAP8L, AKR1A1, AKR1B1, AKR7A2, AKR7A3, AKT1, AKT2, AKTIP, ALAD, ALAS2, ALCAM, ALDH16A1,
ALDH18A1, ALDH1A2, ALDH1L2, ALDH3A1, ALDH3B2, ALDH4A1, ALDH7A1, ALDOA, ALDOC, ALG13, ALG2, ALG3, ALG6, ALG9, ALKBH4, ALKBH7, ALKBH8, ALPG, ALPK1, ALPP, ALS2CL, AMD1, AMFR, AMOT, AMOTL2,
AMPD2, AMPQ_HUMAN, ANAPC1, ANAPC2, ANAPC4, ANAPC5, ANAPC7, ANGPT2, ANGPT4, ANGPTL1, ANGPTL2, ANGPTL4, ANK3, ANKH, ANKIB1, ANKLE2, ANKRD13D, ANKRD17, ANKRD33, ANKRD46, ANKRD9, ANKS6, ANO1, ANO6, ANP32E,
ANTKMT, ANTXR1, ANTXR2, ANXA1, ANXA2, ANXA3, ANXA4, ANXA5, ANXA6, ANXA8L1, AOC1, AOC3, AP1AR, AP1G1, AP1M1, AP1M2, AP1S1, AP1S2, AP2A1, AP2M1, AP2S1, AP3B1, AP3S1, AP4E1, AP4S1,
AP5S1, APBA2, APBB1, APEX1, APH1B, APLP1, APLP2, APOBEC3B, APOBEC3D, APOBEC3F, APOBEC3G, APOBR, APOH, APOL1, APOL2, APOL3, APOL4, APOL5, APOL6, APRG1, APRT, APTX, AQP1, AQR, ARAF,
ARB2A, ARF1, ARF3, ARF4, ARF5, ARF6, ARFGAP3, ARFIP1, ARFIP2, ARFRP1, ARHGAP11A, ARHGAP12, ARHGAP17, ARHGAP21, ARHGAP26, ARHGAP30, ARHGAP45, ARHGAP5, ARHGDIA, ARHGEF1, ARHGEF10, ARHGEF15, ARHGEF3, ARHGEF39, ARHGEF5,
ARHGEF6, ARHGEF9, ARID3A, ARID5B, ARL1, ARL17A, ARL17B, ARL2, ARL2BP, ARL4A, ARL4C, ARL4D, ARL5A, ARL6IP1, ARL6IP4, ARL8A, ARL8B, ARMC1, ARMC6, ARMC9, ARMCX1, ARMCX2, ARMCX6, ARMH4, ARNT,
ARPC1A, ARPC1B, ARPC5L, ARPP19, ARRB1, ARRDC3, ARRDC4, ARSB, ARV1, ASAP2, ASB1, ASB13, ASB2, ASB8, ASB9, ASCC1, ASF1A, ASF1B, ASIC1, ASL, ASMTL, ASNSD1, ASPG, ASTE1, ASTN2,
ATAD1, ATAD2, ATAD3B, ATAD5, ATF2, ATF4, ATF5, ATG10, ATG101, ATG12, ATG13, ATG16L1, ATG2A, ATG4A, ATG4B, ATG4C, ATG4D, ATG5, ATG7, ATIC, ATL1, ATL3, ATMIN, ATOH8, ATOSB,
ATOX1, ATP13A3, ATP1A1, ATP1A2, ATP1B3, ATP2A3, ATP2C2, ATP4A, ATP5F1A, ATP5F1B, ATP5F1C, ATP5IF1, ATP5PD, ATP6V0A1, ATP6V0A2, ATP6V0E1, ATP6V0E2, ATP6V1D, ATP6V1E2, ATP8B1, ATP8B2, ATPAF2, ATRAID, ATRIP, ATXN10,
AUNIP, AURKA, AURKC, AUTS2, AVEN, AVIL, AVPI1, B3GALT1, B3GAT3, B3GNT2, B3GNT3, B4DF76_HUMAN, B4E0Y9_HUMAN, B4GALT1, B4GALT2, B4GALT3, B4GALT7, B5MC82_HUMAN, BABAM1, BACC1, BACE2, BACH1, BAG1, BAG2, BAG3,
BAIAP2, BAIAP2L1, BANF1, BARX1, BATF2, BAZ1A, BAZ2A, BBS2, BBS4, BBS9, BBX, BCAM, BCAS3, BCAT1, BCAT2, BCDIN3D, BCKDHB, BCKDK, BCL2A1, BCL2L10, BCL2L12, BCL6B, BCLAF1, BCO2, BCOR,
BDH1, BDH2, BECN1, BET1, BEX2, BEX3, BIN2, BIRC2, BLOC1S4, BLOC1S6, BLVRA, BMAL2, BMERB1, BMF, BMP1, BMP2K, BMP4, BMP7, BMPER, BMPR1A, BMPR1B, BNIP3L, BNIPL, BOD1L1, BPIFB1,
BRAF, BRAT1, BRCC3, BRD4, BRD9, BRF2, BRI3, BRIX1, BRMS1, BRMS1L, BRS3, BRWD1, BSPRY, BTBD2, BTBD6, BTC, BTG3, BTN2A1, BTN3A2, BUB1B, BUB3, BYSL, BZW2, C11orf68, C14orf119,
C14orf180, C14orf93, C18orf54, C19orf12, C19orf33, C1D, C1GALT1C1, C1orf159, C1QBP, C1QL1, C1QL4, C1QTNF5, C1QTNF6, C2CD2, C2orf15, C2orf42, C4orf46, C5AR2, C6, C6orf120, C6orf62, C6orf89, C8orf44, C9orf78, CA11,
CA2, CA4, CA5A, CAAP1, CAB39L, CABYR, CACNB3, CACTIN, CALCA, CALCR, CALCRL, CALHM3, CALHM4, CALHM5, CALM1, CALM2, CALM3, CALML4, CALR, CAMKK2, CAMSAP1, CAMSAP2, CAMTA2, CAND1, CANT1,
CANX, CAPG, CAPN1, CAPN10, CAPN15, CAPN2, CAPN3, CAPN6, CAPNS1, CAPRIN2, CAPZA1, CAPZB, CARD14, CARD19, CARHSP1, CARS1, CASKIN2, CASP4, CASP5, CASS4, CAST, CASZ1, CAT, CATSPERB, CAVIN1,
CBFA2T2, CBR1, CBR3, CBR4, CBX1, CBX2, CBX3, CBX5, CBX6, CC2D1A, CC2D1B, CC2D2A, CCAR1, CCAR2, CCDC120, CCDC126, CCDC136, CCDC180, CCDC184, CCDC22, CCDC25, CCDC47, CCDC51, CCDC6, CCDC8,
CCDC80, CCDC9, CCDC90B, CCDC91, CCDC93, CCDC97, CCDC9B, CCKBR, CCL11, CCN1, CCN2, CCN3, CCN4, CCN5, CCNB1, CCNB1IP1, CCNB3, CCND1, CCND2, CCND3, CCNDBP1, CCNE1, CCNK, CCNL2, CCNYL1,
CCPG1, CCR7, CCSAP, CCSER2, CCT5, CCZ1, CCZ1B, CD109, CD151, CD200R1, CD209, CD274, CD2AP, CD300LG, CD33, CD34, CD36, CD40, CD47, CD55, CD63, CD69, CD9, CD99, CDAN1,
CDC14A, CDC14B, CDC20, CDC23, CDC27, CDC34, CDC37, CDC42, CDC42EP3, CDC5L, CDCA3, CDCA5, CDCA7, CDCP1, CDH1, CDH5, CDIPT, CDK10, CDK11B, CDK13, CDK16, CDK2, CDK20, CDK5RAP3, CDK7,
CDK9, CDKAL1, CDKN1B, CDKN1C, CDKN2C, CDON, CDS1, CDYL, CEACAM19, CEBPA, CEBPB, CEBPD, CEBPG, CENPA, CENPB, CENPC, CENPM, CENPN, CENPO, CENPQ, CENPT, CEP112, CEP128, CEP135, CEP20,
CEP250, CEP290, CEP295, CEP57, CEP63, CEP72, CEP85, CERCAM, CERT1, CES1, CES4A, CETN2, CFAP184, CFAP298, CFAP410, CFAP70, CFD, CFDP1, CFL1, CFL2, CFLAR, CGA, CGB3, CGB5, CGB7,
CGB8, CGNL1, CH25H, CHAC2, CHAF1A, CHAF1B, CHAMP1, CHAT, CHCHD1, CHCHD3, CHCHD7, CHD7, CHD8, CHFR, CHID1, CHMP1A, CHMP1B, CHMP2B, CHMP3, CHMP4A, CHMP6, CHMP7, CHORDC1, CHP1, CHPT1,
CHRAC1, CHRDL1, CHST1, CHST14, CHST2, CHST3, CHSY3, CHTF18, CHTF8, CHTOP, CHURC1-FNTB, CIAO2B, CIAPIN1, CIB1, CILP, CIP2A, CIRBP, CIRSR, CISD2, CISH, CKAP4, CKAP5, CLC, CLCN2, CLCN7,
CLCNKB, CLDN14, CLDN6, CLDN7, CLEC1A, CLEC3B, CLEC4M, CLIC4, CLIC5, CLINT1, CLIP3, CLK2, CLK3, CLMN, CLN3, CLN5, CLN8, CLOCK, CLP1, CLPB, CLPP, CLPTM1, CLPTM1L, CLSTN2, CLUH,
CMA1, CMAS, CMBL, CMKLR1, CMKLR2, CMTM3, CMTM6, CMTM7, CMTR2, CNBP, CNDP2, CNIH4, CNKSR1, CNN1, CNN2, CNN3, CNNM2, CNNM4, CNOT1, CNOT12, CNOT4, CNOT7, CNPPD1, CNPY3, CNPY4,
CNTN2, CNTRL, COA1, COA3, COA6, COA8, COASY, COBL, COBLL1, COG3, COG4, COL14A1, COL15A1, COL16A1, COL18A1, COL1A2, COL23A1, COL3A1, COL4A1, COL4A2, COL4A5, COL5A1, COL5A2, COL5A3, COL6A1,
COL6A2, COL6A3, COL7A1, COLEC10, COLEC11, COLEC12, COLGALT1, COMMD1, COMMD10, COMMD4, COMMD5, COMMD8, COMP, COMT, COPA, COPE, COPG1, COPS4, COPS6, COPS7A, COPZ1, COQ10B, COQ7, COQ8A, COQ8B,
COQ9, CORO1B, CORO2A, CORO6, COTL1, COX15, COX20, COX4I1, COX4I2, COX6A1, COX7A1, COX7A2L, COX7B, COX7C, CPAMD8, CPD, CPEB1, CPLANE1, CPM, CPNE2, CPO, CPOX, CPPED1, CPQ, CPSF3,
CPSF7, CPT2, CPVL, CPXM2, CRABP2, CRACR2B, CRAT, CRB3, CREB3L2, CREB3L4, CREB5, CREBRF, CREBZF, CREG1, CREM, CRH, CRIP1, CRISP3, CRK, CRNKL1, CRTAP, CRYBA2, CRYBG1, CRYM, CSDE1,
CSE1L, CSF1, CSF1R, CSF2RA, CSF3R, CSGALNACT1, CSH1, CSH2, CSHL1, CSK, CSN2, CSNK1A1, CSNK1D, CSNK1E, CSNK2A1, CSNK2A2, CSRP1, CSRP2, CST3, CSTB, CSTF2, CSTF2T, CSTF3, CTAG2, CTBP2,
CTBS, CTCF, CTDP1, CTDSP1, CTNNB1, CTNS, CTPS2, CTR9, CTSA, CTSB, CTSF, CTSS, CTSZ, CTTN, CTTNBP2, CUL1, CUL3, CUL5, CUX1, CWC22, CWC27, CWF19L1, CXADR, CXCL1, CXCL12,
CXCL9, CXCR1, CXCR2, CXXC1, CXXC5, CYB561A3, CYB5A, CYB5B, CYB5D1, CYB5R2, CYB5R3, CYBRD1, CYFIP1, CYLD, CYP11A1, CYP19A1, CYP1A1, CYP4B1, CYP4F12, CYP4V2, CYP7A1, CYREN, CYRIA, CYRIB, CYSLTR1,
CYSLTR2, CYTH3, CYYR1, D2HGDH, DAAM1, DAB2, DACH1, DACT1, DACT2, DAG1, DAGLB, DAP, DAPK1, DBNDD2, DBNL, DBP, DCAF10, DCAF13, DCAF15, DCAF4, DCAF7, DCD, DCK, DCLRE1A, DCLRE1B,
DCP1B, DCP2, DCPS, DCTD, DCTN2, DCTPP1, DCUN1D3, DCUN1D4, DCXR, DDB1, DDB2, DDC, DDHD2, DDIT4, DDO, DDR2, DDRGK1, DDX1, DDX11, DDX18, DDX19A, DDX19B, DDX20, DDX21, DDX24,
DDX28, DDX31, DDX3X, DDX41, DDX42, DDX49, DDX54, DDX56, DDX60, DEAF1, DEDD, DEFB1, DEFB4A, DEFB4B, DEGS1, DEK, DELE1, DENND1A, DENND2D, DENND3, DENND4A, DENND5A, DENND6A, DENR, DEPDC1,
DEPDC1B, DEPDC5, DEPP1, DEPTOR, DERL3, DET1, DGAT2, DGCR2, DGKA, DGKE, DGKH, DGKQ, DGLUCY, DHCR24, DHDDS, DHDH, DHPS, DHRS11, DHRS12, DHRS3, DHRS4, DHRSX, DHTKD1, DHX15, DHX30,
DHX32, DHX38, DHX9, DIABLO, DIDO1, DIMT1, DIO2, DIO3, DIP2A, DIP2C, DIRAS2, DIS3L2, DISP1, DIXDC1, DKC1, DKFZP666M039.1-201, DKFZP686D09174.1-001, DLAT, DLD, DLK1, DLL4, DLX3, DLX4, DLX5, DMAC2L,
DMAP1, DMD, DMKN, DMTF1, DNAH1, DNAH3, DNAJA1, DNAJA2, DNAJA3, DNAJB1, DNAJB11, DNAJB14, DNAJB6, DNAJC10, DNAJC11, DNAJC13, DNAJC2, DNAJC21, DNAJC24, DNAJC4, DNAJC8, DNALI1, DNASE1, DNASE1L1, DNM2,
DNMBP, DNMT3L, DNPEP, DNPH1, DOCK1, DOCK5, DOCK7, DOCK9, DOK7, DOP1B, DPCD, DPEP2, DPF2, DPH6, DPH7, DPM1, DPP3, DPP4, DPP8, DPP9, DPY19L4, DPYD, DQX1, DR1, DRAM1,
DRC3, DRC9, DRD5, DROSHA, DSC2, DSCC1, DST, DSTYK, DTNBP1, DUS3L, DUS4L, DUSP12, DUSP18, DUSP19, DUSP3, DUSP4, DUSP5, DUSP9, DVL3, DYM, DYNC1H1, DYNC1I2, DYNC1LI2, DYNC2H1, DYNLRB1,
DYNLT3, DYNLT4, DYRK2, DYSF, DZIP3, E2F5, E4F1, E7EVK2_HUMAN, EAF1, EAPP, EBAG9, EBP, ECD, ECE1, ECE2, ECHDC2, ECHDC3, ECHS1, ECI1, ECI2, ECSCR, EDARADD, EDC3, EDEM2, EDEM3,
EDN1, EDN3, EDNRA, EDNRB, EDRF1, EEF1AKMT3, EEF1B2, EEF1G, EEF2, EFCAB14, EFCC1, EFEMP2, EFHD1, EFHD2, EFL1, EFNB1, EGFL6, EGFL7, EGFLAM, EGFR, EGLN2, EGLN3, EGR2, EHBP1, EHD2,
EHD4, EHHADH, EIF1AX, EIF2AK1, EIF2AK2, EIF2AK4, EIF2S1, EIF2S2, EIF3B, EIF3C, EIF3D, EIF3G, EIF3J, EIF3K, EIF3L, EIF3M, EIF4A3, EIF4B, EIF4E, EIF4E2, EIF4EBP1, EIF4EBP2, EIF4ENIF1, EIF4G1, EIF4G3,
EIF5, EIF5A, EIF6, ELAPOR1, ELAVL1, ELK1, ELK3, ELMO2, ELOA, ELOB, ELOVL5, ELOVL6, ELP2, ELP3, ELP5, ELSPBP1, EMB, EMC1, EMC4, EMC6, EMC8, EMCN, EMD, EME1, EMILIN1,
EML1, EML2, EML3, EML4, EMSY, ENAH, ENDOG, ENDOU, ENG, ENKD1, ENO1, ENO2, ENOPH1, ENOSF1, ENPEP, ENPP1, ENPP3, ENSA, ENTPD1, ENTPD6, ENY2, EOGT, EPC1, EPC2, EPCAM,
EPDR1, EPG5, EPHA1, EPHB3, EPHB4, EPHX1, EPHX2, EPM2AIP1, EPN2, EPN3, EPOR, EPRS1, EPS8, EPS8L2, EPX, EPYC, ERAL1, ERBB3, ERBIN, ERCC1, ERCC3, ERCC6L, ERCC6L2, ERCC8, ERGIC2,
ERI2, ERLEC1, ERMAP, ERMARD, ERP44, ERRFI1, ERVFRD-1, ERVW-1, ESAM, ESM1, ESR1, ESR2, ESRP1, ESRP2, ESRRA, ESRRG, ESYT1, ETAA1, ETFBKMT, ETFDH, ETNK2, ETS1, ETS2, ETV3, EVA1A,
EVA1B, EVI5L, EVL, EWSR1, EXD2, EXO5, EXOC2, EXOC3, EXOC3L2, EXOC7, EXOSC10, EXOSC2, EXOSC3, EXOSC8, EXPH5, EXT1, EXT2, EZH1, EZR, F10, F11R, F2RL1, F5, FAABTP, FAAP24,
FABP5, FADD, FADS2, FAH, FAHD2B, FAM107A, FAM111A, FAM114A2, FAM120A, FAM120B, FAM161A, FAM162A, FAM169A, FAM171B, FAM174B, FAM174C, FAM185A, FAM193B, FAM20A, FAM220A, FAM234A, FAM32A, FAM3B, FAM50A, FAM50B,
FAM76A, FAM89B, FANCA, FANCG, FAP, FAR1, FAR2, FARP1, FARP2, FARSA, FASTKD2, FASTKD3, FASTKD4, FAU, FAXC, FAXDC2, FBL, FBLIM1, FBLN2, FBLN5, FBLN7, FBN1, FBN2, FBXL3, FBXL5,
FBXO11, FBXO17, FBXO25, FBXO27, FBXO3, FBXO30, FBXO31, FBXO33, FBXO34, FBXO38, FBXO5, FBXO8, FBXW2, FBXW5, FBXW7, FCGR2B, FCGR3A, FCGR3B, FCGRT, FCHO2, FCN1, FCN3, FCRLB, FCSK, FDFT1,
FDX1, FECH, FEM1A, FEM1B, FERMT2, FFAR3, FGD5, FGD6, FGF18, FGF2, FGF22, FGF3, FGF5, FGF8, FGFBP1, FGFR1, FGFR1OP2, FGFR2, FGGY, FH, FHL2, FIBIN, FIBP, FICD, FIGNL1,
FIP1L1, FKBP10, FKBP1A, FKBP2, FKBP3, FKBP4, FKBPL, FLAD1, FLI1, FLNB, FLT1, FLT4, FLVCR2, FLYWCH1, FLYWCH2, FMO5, FMOD, FMR1, FN1, FN3KRP, FNBP1, FNBP4, FNDC11, FNDC3A, FNDC3B,
FNDC4, FNIP2, FNTA, FNTB, FOLR1, FOLR2, FOXA3, FOXB1, FOXI2, FOXM1, FOXN2, FOXO1, FOXO3, FOXRED1, FOXRED2, FPGS, FPGT, FPR3, FRAS1, FRAT2, FRMD3, FRMD6, FRS2, FRS3, FRZB,
FSAF1, FSBP, FSHR, FSTL1, FSTL3, FTL, FTO, FTSJ3, FUBP3, FUCA1, FUCA2, FUNDC2, FXR1, FXYD6, FXYD7, FYCO1, FYN, FYTTD1, FZD2, FZD6, G2E3, G3BP1, G3BP2, GAA, GABARAPL1,
GABPB1, GABPB2, GADD45A, GADD45B, GAGE2D, GAK, GAL, GAL3ST4, GALC, GALE, GALK2, GALM, GALNS, GALNT10, GALNT11, GALNT14, GALNT18, GALNT7, GALR3, GAN, GANAB, GANC, GAPDH, GAPVD1, GAR1,
GAS2L3, GAS6, GATA2, GATA3, GATAD1, GATAD2A, GBA1, GBP1, GBP4, GCC1, GCGR, GCK, GCM1, GCNT1, GCNT2, GCSH, GDAP2, GDF15, GDF5, GDF5-AS1, GDI2, GDPD3, GEMIN5, GEMIN6, GEMIN7,
GET1, GET3, GET4, GFER, GFM1, GFUS, GGT1, GGT5, GGTLC2, GH1, GH2, GHR, GHRL, GIGYF1, GIGYF2, GIMAP2, GIMAP4, GIMAP5, GIMAP6, GINS4, GJA4, GJA5, GJA9, GJB1, GJB3,
GJB7, GJC1, GLA, GLB1, GLCCI1, GLIPR2, GLIS1, GLMN, GLMP, GLO1, GLP1R, GLS, GLT8D1, GLTP, GLUD1, GLYR1, GM2A, GMCL1, GMPPB, GMPR, GMPR2, GMPS, GNA12, GNAI2, GNAO1,
GNAQ, GNB1, GNB2, GNB4, GNB5, GNG12, GNG7, GNGT1, GNLY, GNMT, GNPDA1, GNPDA2, GOLGA2, GOLGA3, GOLGA4, GOLGA5, GOLPH3, GOLPH3L, GOLT1B, GORASP1, GORASP2, GP1BA, GP1BB, GPAA1, GPAT4,
GPATCH2, GPATCH4, GPBAR1, GPBP1L1, GPCPD1, GPD1L, GPER1, GPN2, GPN3, GPR137, GPR157, GPR160, GPR176, GPR183, GPR20, GPR31, GPR34, GPR82, GPR87, GPRASP2, GPRC5B, GPRC5C, GPS1, GPS2, GPX1,
GPX3, GRAMD1C, GRAMD2B, GRB2, GRB7, GREB1L, GRHL1, GRHL2, GRIK3, GRK6, GRN, GRPEL1, GRPEL2, GRTP1, GSDMC, GSK3B, GSKIP, GSR, GSTA3, GSTA4, GSTCD, GSTK1, GSTM3, GSTO1, GSTZ1,
GTF2F2, GTF2I, GTF2IRD2, GTF3C1, GTF3C3, GTF3C4, GTF3C5, GTPBP10, GTPBP4, GTSE1, GUCA2A, GUCA2B, GUCY1A1, GUCY2C, GUK1, GULP1, GUSB, GXYLT1, GYG1, GYS1, H0YGG7_HUMAN, H0YNI0_HUMAN, H1-0, H1-1, H1-2,
H2AC12, H2AC25, H2AX, H2AZ1, H2BC10, H2BC12, H2BC13, H2BC4, H2BC5, H2BC6, H2BC7, H2BC8, H3-4, H3BML4_HUMAN, H3BMM0_HUMAN, H3BN98_HUMAN, H3BPM9_HUMAN, H3C1, H3C10, H3C11, H3C12, H3C2, H3C3, H3C4, H3C6,
H3C7, H3C8, H4C1, H4C11, H4C12, H4C13, H4C14, H4C15, H4C16, H4C2, H4C3, H4C4, H4C5, H4C6, H4C8, H4C9, H7BYR5_HUMAN, HAAO, HACE1, HACL2, HAGH, HAPLN1, HARS1, HAUS6, HAUS8,
HBG1, HBG2, HBP1, HBS1L, HCCS, HCST, HDAC11, HDAC6, HDAC7, HDAC8, HDDC2, HDDC3, HDLBP, HEATR6, HEBP1, HEBP2, HECA, HECTD4, HECW2, HEG1, HELQ, HEMK1, HERC6, HERPUD1, HERPUD2,
HES6, HEXD, HEXIM2, HEY1, HFM1, HGF, HGS, HGSNAT, HHEX, HIC2, HIF1A, HIF3A, HIGD1B, HINT1, HK1, HK2, HLA-G, HLCS, HM13, HMBOX1, HMCES, HMG20A, HMG20B, HMGA1, HMGB1,
HMGB2, HMGCS1, HMGN1, HMGN4, HMGN5, HMGXB3, HMOX2, HNRNPA0, HNRNPA1, HNRNPAB, HNRNPC, HNRNPD, HNRNPDL, HNRNPF, HNRNPH3, HNRNPLL, HNRNPM, HNRNPR, HNRNPU, HNRNPUL1, HOMER3, HOOK1, HOOK2, HOOK3, HOXA1,
HOXA11, HOXA3, HOXA5, HOXA7, HOXB2, HOXB3, HOXB4, HOXB6, HOXB8, HOXB9, HOXC10, HOXC11, HOXD4, HPGD, HPGDS, HPS1, HPS3, HPS5, HPSE, HRH1, HS1BP3, HS2ST1, HS3ST3B1, HS3ST5, HS6ST2,
HSD11B1L, HSD11B2, HSD17B1, HSD17B12, HSD17B7, HSD3B1, HSD3B7, HSDL2, HSF2BP, HSH2D, HSP90AA1, HSPA12B, HSPA4, HSPA6, HSPA8, HSPB1, HSPB8, HSPBAP1, HSPBP1, HSPD1, HSPE1, HTR1B, HTR1D, HTR2B, HTR2C,
HTR7, HTRA1, HTRA3, HTRA4, HUWE1, HYAL2, HYCC1, HYI, HYKK, HYLS1, HYPK, I3L0E3_HUMAN, IARS2, ICAM4, ICE1, ICE2, ID1, ID4, IDH1, IDH3B, IDH3G, IDO1, IDO2, IER3, IFFO1,
IFI16, IFI27, IFI27L2, IFI30, IFI44L, IFI6, IFIH1, IFITM1, IFITM3, IFNA2, IFNAR1, IFNAR2, IFRD1, IFRD2, IFT20, IFT22, IFT38, IFT43, IFT46, IFT57, IFT74, IGBP1, IGDCC3, IGF1R, IGFBP1,
IGFBP2, IGFBP4, IGFBP5, IGFBP6, IGFBP7, IGSF11, IKBKG, IL10RA, IL17RA, IL17RB, IL17RC, IL18BP, IL1R1, IL1R2, IL1RAP, IL2, IL22RA2, IL33R, IL36B, IL36RN, IL37, IL4I1, IL6ST, ILF3, ILK,
ILKAP, ILRUN, IMMT, IMP3, IMP4, IMPDH2, INF2, ING1, ING3, ING4, ING5, INIP, INMT, INO80B, INO80E, INPP5A, INPP5B, INPP5F, INSIG1, INSL4, INSR, INTS1, INTS11, INTS3, INTS4,
INTS5, INTS6, INTS7, INTS8, IP6K2, IPCEF1, IPO11, IPO13, IPO4, IPO7, IPO9, IQCB1, IQCE, IQGAP1, IQSEC1, IRAG1, IRAK1, IRF1, IRF2BP1, IRF6, IRF9, IRX4, ISCA1, ISM2, IST1,
ISY1, ISY1-RAB43, ISYNA1, ITCH, ITFG2, ITGA11, ITGA5, ITGA7, ITGB1, ITGB1BP1, ITGB3, ITGB3BP, ITGB6, ITGB8, ITGBL1, ITLN1, ITM2B, ITM2C, ITPKC, ITPR1, ITPRID2, ITSN1, J3QL51_HUMAN, JADE1, JADE2,
JAG1, JAGN1, JAM2, JAM3, JCAD, JHY, JMJD1C, JMJD6, JMJD8, JOSD2, JPT1, JTB, JUN, JUNB, JUP, KANK2, KANK4, KANSL2, KANSL3, KARS1, KAT14, KAT5, KAT8, KAZN, KBTBD8,
KCMF1, KCNE5, KCNH6, KCNIP2, KCNJ11, KCNJ14, KCNJ6, KCNJ8, KCNK5, KCNMA1, KCNMB1, KCNMB2, KCNMB3, KCNN2, KCNN4, KCNQ5, KCNS2, KCTD14, KCTD21, KCTD3, KCTD9, KDELR1, KDELR2, KDELR3, KDF1,
KDM1B, KDM2A, KDM4A, KDM5C, KDR, KDSR, KEAP1, KHDC1, KHNYN, KHSRP, KIAA0319L, KIAA0586, KIAA0753, KIAA1191, KIAA1586, KIAA2013, KIF14, KIF15, KIF1B, KIF20A, KIF23, KIF2C, KIF3C, KIF5B, KIF7,
KIFAP3, KIFBP, KIFC3, KIR2DL3, KIRREL1, KISS1, KIT, KLC1, KLC3, KLF10, KLF11, KLF4, KLF5, KLF6, KLF7, KLF8, KLHDC2, KLHL25, KLHL27, KLHL42, KLHL5, KLK10, KLK13, KLK5, KLK8,
KLRD1, KMT2A, KMT2C, KMT5B, KMT5C, KNSTRN, KPNA6, KRABD5, KRCC1, KREMEN2, KRI1, KRIT1, KRT17, KRT18, KRT19, KRT23, KRT4, KRT6A, KRT7, KRT8, KRT83, KRTAP1-5, KRTAP2-4, KRTAP26-1, KRTAP3-2,
KYAT3, KYNU, L2HGDH, L3MBTL1, L3MBTL2, L3MBTL3, LACTB, LACTB2, LAD1, LAMA2, LAMA5, LAMB4, LAMC2, LAMC3, LAMP1, LAMP2, LAMTOR2, LAMTOR3, LAMTOR5, LANCL2, LAPTM4B, LARP1, LARP1B, LARP4, LARP6,
LAS1L, LBH, LCMT1, LCP1, LDB3, LDHA, LDLR, LDLRAP1, LEFTY2, LEP, LEPROTL1, LETMD1, LGALS1, LGALS13, LGALS14, LGALSL, LGMN, LGR5, LHCGR, LHX2, LHX4, LIFR, LIG1, LILRB4, LIMA1,
LIMCH1, LIMD2, LIMK2, LIMS2, LIN28A, LIN54, LIN7C, LIPA, LIPG, LMAN1, LMAN2L, LMBR1L, LMBRD1, LMBRD2, LMNB1, LNPEP, LNX1, LONP2, LONRF1, LOXL1, LOXL2, LOXL3, LOXL4, LPAR6, LPCAT3,
LPCAT4, LPIN1, LPL, LRFN1, LRIF1, LRIG1, LRP1, LRP8, LRPAP1, LRPPRC, LRRC1, LRRC32, LRRC40, LRRC41, LRRC45, LRRC46, LRRC47, LRRC57, LRRC59, LRRC8C, LRRC8D, LRRC8E, LRRN4CL, LRRTM3, LRTOMT,
LSG1, LSM11, LSM14A, LSM14B, LSM5, LSM6, LSR, LTAP1, LTBP3, LTK, LTN1, LTV1, LUC7L2, LUC7L3, LUM, LY6K, LY96, LYAR, LYPD1, LYPD3, LYPD5, LYPD6B, LYPLA2, LYPLAL1, LZIC,
LZTS2, MACROH2A1, MACROH2A2, MADCAM1, MAEL, MAF, MAF1, MAFF, MAFK, MAGEA11, MAGED1, MAGED2, MAGEL2, MAGOH, MAGT1, MAK16, MAL, MAMDC2, MAMSTR, MAN1A2, MAN1B1, MAN2B1, MAN2C1, MANSC1, MAOA,
MAP1LC3A, MAP2, MAP2K5, MAP2K6, MAP3K3, MAP3K7, MAP4K2, MAP7D1, MAP7D3, MAPK11, MAPK14, MAPK6, MAPK7, MAPKAPK5, MARCHF5, MARCHF7, MARK3, MASP1, MASTL, MAT2B, MATN2, MAVS, MAX, MBD3, MBD5,
MBIP, MBNL3, MBOAT1, MBTPS1, MC5R, MCCC2, MCL1, MCM10, MCM2, MCM3, MCM4, MCM5, MCM6, MCM7, MCMBP, MCOLN1, MCOLN2, MCOLN3, MCRS1, MCTP1, MCTP2, MCUB, MCUR1, MDH1, MDK,
ME2, MEAF6, MEAK7, MECP2, MECR, MED10, MED13L, MED14, MED15, MED18, MED20, MED23, MED26, MED4, MED6, MEDAG, MEF2A, MEF2B, MEFV, MEIS1, MELTF, MEN1, MESD, METAP1, METAP2,
METTL13, METTL16, METTL3, METTL5, MEX3D, MFAP2, MFAP3, MFAP4, MFF, MFSD11, MFSD2A, MFSD2B, MFSD8, MGA, MGARP, MGAT2, MGAT4B, MGLL, MGMT, MGP, MIA, MIB1, MICAL1, MICAL2, MICALL2,
MICOS10, MICU1, MID1, MID1IP1, MIDEAS, MIDN, MIER3, MIF, MIGA1, MIGA2, MINDY1, MINDY3, MIPEP, MIS18BP1, MISO1, MITF, MKLN1, MKNK1, MKNK2, MKRN1, MKS1, MLF2, MLH1, MLL4_HUMAN, MLLT10,
MLST8, MMADHC, MME, MMP1, MMP10, MMP11, MMP14, MMP15, MMP16, MMP23B, MMP26, MMP7, MMRN2, MMS19, MMS22L, MMUT, MNAT1, MNMIP1, MNS1, MNT, MNX1, MOB1A, MOCS1, MOCS2, MOCS3,
MON1A, MORF4L2, MORN3, MOS, MOSPD1, MOV10, MPC1, MPHOSPH10, MPHOSPH8, MPI, MPP1, MPV17L, MPV17L2, MPZL1, MR1, MRC1, MRFAP1L1, MRGBP, MRGPRF, MRPL13, MRPL15, MRPL2, MRPL20, MRPL23, MRPL24

Term: internal female genital organ
The various organs in the female that are concerned with reproduction, including the ovaries, uterine tubes, uterus, and vagina.
Identifier: BTO:0003099
Parent terms: part of female reproductive system
Child terms with annotated genes: vagina (1); ovary (681); oviduct (1); placenta (3083); uterus (1899)
